Gene list: T cell receptor complex
Species: Homo sapiens
Database: Harmonizome dataset GO Cellular Component Annotations 2023
Description: A protein complex that contains a disulfide-linked heterodimer of T cell receptor (TCR) chains, which are members of the immunoglobulin superfamily, and mediates antigen recognition, ultimately resulting in T cell activation. The TCR heterodimer is associated with the CD3 complex, which consists of the nonpolymorphic polypeptides gamma, delta, epsilon, zeta, and, in some cases, eta (an RNA splice variant of zeta) or Fc epsilon chains. (Gene Ontology, GO_0042101)
Link: http://amigo.geneontology.org/amigo/term/GO:0042101
Set type: cellular component
Association: gene-cellular component associations from curated gene annotations
Measurement: association by literature curation

Genes (20):
CD247, CD3D, CD3E, CD3G, CD4, CD8A, CD8B, NCOR2, SYK, TRA, TRAT1, TRAV27, TRB, TRBC1, TRBC2, TRBV19, TRDC, TRGC1, TRGC2, ZAP70
